Organism: Mus musculus
Source: Gene Ontology annotations
Aspect: biological process
Evidence codes: IMP mutant phenotype

Genes annotated directly (1):
- Fgf10 (fibroblast growth factor 10): acts upstream of or within, IMP PMID:15765517

GO term: semicircular canal fusion
Creation of the central hole of the semicircular canal by sealing the edges of the pouch that forms during the process of semicircular canal formation.
Identifier: GO:0060879
Parent terms: is a tube closure; part of semicircular canal formation
